Gene set: split hand
Species: Homo sapiens
Database: Harmonizome dataset HPO Gene-Disease Associations
Description: A condition in which middle parts of the hand (fingers and metacarpals) are missing giving a cleft appearance. The severity is very variable ranging from slightly hypoplastic middle fingers over absent middel fingers as far as oligo- or monodactyl hands. (Human Phenotype Ontology, HP_0001171)
Link: http://compbio.charite.de/hpoweb/showterm?id=HP:0001171
Set type: phenotype
Association: gene-phenotype associations by mapping disease genes to disease phenotypes
Measurement: association by data aggregation

Genes (44):
- ARHGAP31 (Rho GTPase activating protein 31)
- ARSB (arylsulfatase B)
- BHLHA9 (basic helix-loop-helix family member a9)
- BTRC (beta-transducin repeat containing E3 ubiquitin protein ligase)
- CDH3 (cadherin 3)
- CHD7 (chromodomain helicase DNA binding protein 7)
- CTDP1 (CTD phosphatase 1)
- DHCR7 (7-dehydrocholesterol reductase)
- DLX5 (distal-less homeobox 5)
- DOCK6 (dedicator of cytokinesis 6)
- EOGT (EGF domain specific O-linked N-acetylglucosamine transferase)
- FBXW4 (F-box and WD repeat domain containing 4)
- FGFR1 (fibroblast growth factor receptor 1)
- FGFR3 (fibroblast growth factor receptor 3)
- FNBP4 (formin binding protein 4)
- GDAP1 (ganglioside induced differentiation associated protein 1)
- GNPTAB (N-acetylglucosamine-1-phosphate transferase subunits alpha and beta)
- HDAC8 (histone deacetylase 8)
- HSD17B4 (hydroxysteroid 17-beta dehydrogenase 4)
- IDS (iduronate 2-sulfatase)
- INF2 (inverted formin 2)
- IRF6 (interferon regulatory factor 6)
- LRP4 (LDL receptor related protein 4)
- MBTPS2 (membrane bound transcription factor peptidase, site 2)
- MED12 (mediator complex subunit 12)
- MMP2 (matrix metallopeptidase 2)
- NIPBL (NIPBL cohesin loading factor)
- NOTCH1 (notch receptor 1)
- PMP22 (peripheral myelin protein 22)
- PORCN (porcupine O-acyltransferase)
- RAD21 (RAD21 cohesin complex component)
- RBPJ (recombination signal binding protein for immunoglobulin kappa J region)
- RECQL4 (RecQ like helicase 4)
- ROR2 (ROR family WNT receptor 2)
- SEM1 (SEM1 26S proteasome subunit)
- SEMA3E (semaphorin 3E)
- SLC52A2 (solute carrier family 52 member 2)
- SMC1A (structural maintenance of chromosomes 1A)
- SMC3 (structural maintenance of chromosomes 3)
- SMOC1 (SPARC related modular calcium binding 1)
- TBX3 (T-box transcription factor 3)
- TP63 (tumor protein p63)
- WNT10B (Wnt family member 10B)
- WNT7A (Wnt family member 7A)
